Organism: Mus musculus (genes given as human orthologs)
Source: Harmonizome dataset Allen Brain Atlas Adult Mouse Brain Tissue Gene Expression Profiles
Set type: tissue
Association: gene-tissue associations by differential expression of gene across tissues
Measurement: gene expression by in situ hybridization

High expression (1104):
LACTB, IKZF2, SBDS, OVOS2P, B3GNT3, DEF6, SPTBN4, ZC3H10, BORCS6, CAND2, SSMEM1, TRPC4AP, GADL1, TVP23B, CASP7, DLG1, FAM110D, OR9Q1, ADAM18, WDR33, RPTN, INSM2, ZNF598, STUB1, GCK,
RYK, SYP, LASP1, OTC, LTB, CD34, UNC13A, FERD3L, TNPO3, SLC17A5, HUS1B, FRMD6, PHF1, DUSP26, KCNH5, CLEC4F, DDX19A, ZNF648, BAZ1A, CCDC146, CNTN3, UVRAG, LOC101928220, UNCX, SLITRK1,
TAF5L, FADD, ACVR1B, CCDC70, NRAS, BAIAP2L2, TMEM167B, NEURL1B, CHP2, ZNF652, HS6ST3, CDT1, HOXD12, JSRP1, TNFRSF11A, CDH26, TSSK2, TIMM10B, SLC25A43, DDX42, JAGN1, YME1L1, UBTD2, TMOD4, TRIM63,
RNASE10, ABCB6, RSPH6A, TESMIN, LRRC56, CD7, WDR17, CTPS2, SETD4, L3MBTL3, SPATA25, SMYD1, GNL3, HMX2, ING2, PLAUR, RAB4B, TBX4, BHLHE40, TENT2, OSBPL10, NAA20, TET3, LYRM1, MRPL55,
SCMH1, TIMM17B, LRRC69, LPCAT3, EGR2, ESRP1, IL31RA, RGS4, FARP1, ZC3H14, CYP39A1, PPP1R3B, LARP6, RPSA, ACSS3, TMEM138, CDH12, RGS3, PRICKLE3, ZBTB33, RAB28, F11, SAFB, DACT2, CNEP1R1,
CALHM6, ZFYVE27, DSN1, LYAR, WDR83, CMIP, CSF3R, AHRR, WHR1, SPATS2L, BYSL, ZNF428, ARL8B, THNSL2, C1RL, FUCA2, AGMAT, CCDC9, IRX6, DBT, LYSET, GTF2H4, NUP62, HHIPL2, AIMP1,
SCN11A, DRP2, DAB2IP, ATP1A1, PTCRA, KLRD1, SUGCT, BRSK1, R3HDM1, NAP1L3, TRRAP, SEC22A, PABPN1L, ARFGAP3, MTMR7, ROS1, YKT6, GPAM, CNTF, XRCC4, PDZRN3, AMMECR1L, RARS2, EVC2, DNASE2B,
CRACR2B, EED, DCLK1, SLC34A3, CITED2, CFAP119, KDM7A, NQO1, ARHGAP32, CENPH, ADAM17, HOXB3, MTX1, RTF2, DIS3L2, GAL3ST1, BBIP1, PPP4R3B, ARFGEF3, API5, TMEM86A, CRK, SSTR5, RNF214, SAA1,
NCR1, TIMM21, ATP13A1, EFHD2, JDP2, MPIG6B, CLDN9, PIK3R5, C12orf57, DNAH5, ARNT, GRAMD1B, TFPT, NUMBL, GLYCTK, DUSP6, CD40LG, SAMD7, POLR2J, OR4M1, NPY1R, GPKOW, RBM26, NECTIN3, MTPN,
SMG7, ISM1, ZAR1, ANKRD42, EHHADH, RTF1, ZNF282, RP9, FOS, GTF3C4, VGLL4, IFRD1, SYN1, ZKSCAN8, AGXT, PHF21B, NOC4L, SLC46A3, BKGD, GSC2, MAP3K6, MIMS2, LAT, CARS1, PTGS2,
PRKD2, NPTX2, CENPC, SCN1B, SLC12A5, DNASE1L1, GRPEL2, RAB11FIP4, TMBIM4, SRPK1, ATG4C, SUSD3, DENND5B, TRAPPC3L, MYL1, KPNA6, HMGCR, DPY30, SCNN1A, CRPPA, HOXA6, KNSTRN, LPCAT4, DCTN6, EDC4,
SASH3, OR51I2, CNTLN, SRPX, GPD2, CCAR2, SFMBT1, DUSP9, JADE3, HIGD2A, SLC30A7, RBM39, ATAD1, POLA2, PRR15, MAFF, LLGL2, KCNT2, AKIRIN1, FOXR1, CD8A, POU5F1, KLK7, IGFN1, OTOL1,
SPAG5, MFAP3, YY1, MED14, ZMYND19, POLR3H, PCDH10, NYAP2, RBM15B, PPP1R14D, PTH, IFT27, WNT9A, ARHGAP10, ZNF593, PDE6B, PLA2G4B, ARHGEF39, UTS2R, LCN12, PCK2, PTX3, PRPF38A, DNAJC8, ELL2,
RNASEH1, MGAT5B, SERINC1, PIM3, CYB561D1, MMP21, MCL1, OGA, ARL4D, SLAMF6, SPPL3, YJU2, UBE2Q1, KALRN, GLIS1, DYDC1, NEIL3, POLI, MLIP, ANK3, RFC5, TNFRSF19, EPHA5, MAP9, ZP1,
RITA1, SPHK2, ING5, LRRC41, ASRGL1, YBX3, SMIM24, DYM, HCAR1, TIMD4, SSU72, ORC6, TMA7, MIEF1, KRT24, STK10, COCH, KCNN4, OXGR1, FOXS1, R3HDM2, RBM22, NLRP6, EDA2R, CPS1,
TIGD5, CEL, UBE2G1, PAWR, ADRB1, HTRA2, ZNF513, PLEKHA4, CYTL1, UBIAD1, C3orf70, LRRC8B, ARTN, NMD3, CNNM4, VPS72, CCDC169, TMEM256, HKDC1, EXOC4, KRT77, SEMA3G, PHACTR1, SNRNP35, ENOPH1,
RORB, DNAJB5, IL12B, AVEN, AP1S2, ZNF334, ZNF281, TYRP1, BRIP1, RALY, ASCC3, CABLES1, BIRC2, ARL11, POLR1H, NPNT, CDCP2, SACK1F, CCDC120, GPR61, SIRT1, C7orf25, PRKAA2, SLMAP, CTSG,
BTBD8, EXT2, TMEM81, NR4A1, GDF6, SEC14L2, NME6, ROR1, ANG, SNX15, CILK1, ZSCAN30, MICAL1, PNMA3, PGBDF, MYRIP, CA4, DUSP18, AMPD1, UCHL5, ARV1, ABHD6, LYPD4, IRGC, ZDHHC8,
NMT1, TIMM8B, PEX11G, OR52I2, POP5, TLCD3A, ZNF655, OVCH2, RGS18, KCNIP3, PAK6, QTGAL, STX1A, LSR, ELK4, PRG2, IGSF6, HEG1, CIRBP, MYSM1, CRLF1, GMPPB, ERICH6B, CUEDC1, UNC13B,
NKAP, FGA, HEBP2, XKR7, STARD3, ELAPOR1, TOE1, METTL25B, ZDHHC1, FEZF2, GPR174, NUSAP1, TMEM119, FBXW7, MYOCD, SLC10A7, SIGLEC10, RTBDN, LARP1, KIAA1549L, PRRG3, TIPE2, POLR3GL, ZBTB42, CLEC18B,
BLK, ALG6, OXNAD1, TP53I11, KIFBP, GALNT7, TBC1D19, PER1, EIF2AK4, NSL1, DUSP14, QRICH1, TMIE, MSTN, ARHGEF17, CCDC28A, CLEC4A, DPP10, GUCY1B1, PER2, NFATC4, MARCHF9, CUX2, CD70, GAB2,
LMTK2, SPRED2, MIXL1, TMEM42, TNNT3, COX20, CNNM1, MRAS, MDFIC, WSB2, MAPK4, JMJD4, RAD23B, LHFPL1, ENDOV, CGGBP1, DIO2, VGF, PKNOX2, PURB, METTL5, RBSN, SNX12, TIMM44, MARCHF6,
F7, SH3GL2, ADTRP, ARPP21, FOXF2, AFAP1L1, NUDT5, ALG3, ARK2C, PTGIS, HECW2, ACIN1, FBXO41, ZBTB45, GID8, SYCP1, PAK5, PCNX3, LPAR2, EGR3, SLC25A21, CREB3L4, FAR1, CAMK2A, SETD3,
ABL1, PTRH1, DCBLD2, APBB3, OSBPL3, NAIF1, SSR4, SSNA1, RBM10, CDK19, IL15RA, DOK3, USP30, CCDC148, COXFA4L3, DR1, RSF1, POFUT4, EPOP, SERPINF2, SLC5A12, UCMA, RASSF3, RFC1, MRPS6,
YIPF3, DCTPP1, COA5, TAS1R1, MAST3, SKAP2, SPMIP10, CSRP3, IFI35, PHKA2, BRINP1, GCC1, GZMA, BPIFC, AMZ1, LAMP5, CLCN3, SRSF6, ATG16L1, ATF7, EIF2AK3, APBB1IP, ZNF551, LRRC2, LIMA1,
ADPGK, FETUB, SEMA4C, CTDNEP1, SIN3A, BNIP1, MAP10, CYBA, PCDHA5, PFKM, KRI1, UPF3A, OR13J1, CAMTA2, DUSP29, ROMO1, GMIP, S100A9, MIB2, SNX5, HPS3, MYO1F, GRPR, TUB, KPNA3,
ZNF280B, ARHGEF7, DDX54, MET, IRGQ, RNF169, CAP2, CD207, GINS3, LRWD1, MEN1, SPC24, HIC1, METTL6, MID1, UPB1, TCAF2, FCRL1, CCR7, SLC9A9, SHISA5, PRAG1, CACNG1, PTP4A2, LINGO1,
TMEM45B, SPMIP8, CCDC57, DDX27, TRAF4, SLC52A2, SF3A3, SPRED1, MYOG, POLR1C, EPHA4, LRRTM3, ADAMTS8, TAOK1, ZNF236, TRIO, OPA1, NRARP, THBS4, RCOR1, DMTN, ZNF367, IFRD2, HPGDS, HPCA,
CCN1, SATB1, FOSB, TCEAL5, OTUB2, MFSD2A, POLR3C, STRC, SMG6, RS1, RPUSD1, NR4A3, ATP6V1G2, PCDHGA1, NECAP2, JAZF1, FREY1, USP31, MAN2A1, CENPT, IL36A, LBR, CD72, GSG1L, KCNB1,
PDE8B, HOXD1, TTYH3, DPEP3, FAM228B, RPRD2, AKTIP, FANCL, PPM1H, PDCD1, BSX, KLHL30, DDX25, POLR1B, HDDC3, PLXND1, PCNP, AKT3, HEBP1, CFAP20DC, SH3TC1, PLA2G2F, COG4, OSBPL11, WASF2,
MAP3K5, ST3GAL5, TMEM17, PRPF39, IL13, IL27, CCL20, SOX30, PCDHGB3, PLCG1, ACP3, KCND1, LAMC2, GDF7, SLC39A10, STK40, FSTL3, RASL11B, FGF9, PACSIN1, KLF9, RAB6B, SFXN3, SELENOK, EGLN1,
NRN1, SOCS2, CIBAR1, IER5, PEX11A, ZDHHC16, LOX, RRAGD, HIVEP3, SORL1, SETD2, MYO9B, MXD4, RABGEF1, GSTK1, ARC, DNAJC28, LYSMD4, FAM131A, DCTN5, GOLM2, FGF8, TSEN34, GPR18, PITX2,
MPV17, LYPD8, POLG, VNN1, FHIP1B, CHRND, EXD2, OLFM2, GPR34, SARS2, RAD1, MRPS24, MRPL36, RHBDF1, TCOF1, RHOBTB1, MINDY4, RHBDD1, KCNV1, USP2, GRM3, TBC1D8, ARX, EPB41L2, SLC4A11,
GSK3B, HCFC2, CD84, HSD3B2, FIBIN, TTC8, ZNF146, CA1, PRKACB, SH3PXD2A, TMUB2, SH3RF3, RPS6KA3, MAN2B1, KIF15, SLC9A2, RTN4, MYO5C, RASL12, ZMYND8, DDX50, URB1, SERPINA5, NUCKS1, KCTD16,
MKRN3, MRPL18, CNPY4, TPGS2, RBKS, LHX2, CRYBB1, BLVRB, DCAF12, SNAI2, SPECC1L, REN, STOM, EIF4EBP1, TSNAX, GLT8D2, MORC2, SLC35B3, MRPL48, PPID, MAGI2, SLC30A4, PLA2G5, CDRT4, CEP55,
ZC3H11A, CASP8, TANC2, INSM1, SATB2, LRP11, C8G, PCDHB4, TMEM116, ZNF446, CHCT1, MESP2, DENND4C, RGL3, PIP5K1C, ZDHHC21, RGS14, CD200R1L, SDR9C7, SLC66A1, SLC25A45, SLC16A7, MED9, OBP2B, RXYLT1,
DAPK3, CD300E, RHPN2, ALPK2, OAF, MEAF6, PTK2, MTHFD1L, GXYLT2, IFT38, ATRIP, P4HA1, PHOX2A, MMS22L, NOTCH1, APOB, TMC5, YPEL1, VPS8, SLURP1, ARIH2, ERF, NXN, FST, SBNO1,
CD6, CYP3A7, ANO2, NLGN2, IRF4, RFX4, SERTAD1, BRSK2, MEF2C, ARID1B, CLYBL, GINS1, LARGE1, PI4KA, GPA33, GRIN2A, PRSS46P, KMT2E, SLC1A5, LEP, ACYP1, TFAP2B, CTLA4, RBFA, ZNF169,
SLC35C1, SCHIP1, PODN, TRAPPC6A, ATP2B2, TMEM60, CHMP7, KLHDC1, TREH, SLC25A23, FOXN2, STXBP5, HOXD3, FMN2, MLANA, PHAF1, TNFAIP6, TOMM22, DNAJC14, TBPL1, BIRC6, AIFM2, TSGA10IP, MYL4, STARD8,
JCAD, LRRC73, USH1C, C6orf141, TFIP11, KLHL40, LRRC4C, IL1RAPL2, RILPL2, UBE2C, AGER, NGEF, PPAN, CEP170B, PSMD3, MED30, MOV10L1, SEPTIN1, STRN4, BOLA1, BAG4, THRB, PTPN5, TTYH1, GON4L,
NPM2, TUT1, PTPRK, SPATA31F1, COG3, MACO1, SMOX, SPACA1, SHTN1, GMEB1, LPAR4, KRT8, CSMD1, ZNF239, HS6ST1, MTUS2, IRS2, TMEM117, MAN2A2, PXMP2, CCKBR, BLTP3B, KSR1, GAL3ST3, PPM1M,
SSX2IP, EIF2B4, MVP, UBE2B, SLX4, PBX2, SCP2D1, BDNF, MRPS33, CELA2A, ARFIP2, TRIM44, SHOC1, ARL15, ACTB, MLLT10, MED26, PCK1, FUT1, MID1IP1, HR, RASAL2, SMARCA2, ALDH1B1, NFYB,
RBFOX2, BCL2L11, TMEM120B, PTN, TRAPPC12, MAD2L2, RBM20, SUMO2, CDK10, RPP25L, KIF27, TMEM132D, IFI16, VMAC, GADD45B, FDFT1, FERRY3, MCM7, SLC25A44, RTN4R, PPP1R15B, COMMD4, ETV6, SH3BP1, INHA,
SOCS3, CLDN19, USP10, ARHGEF9, SH3BP5L, ANAPC16, ZBTB6, NHERF4, PCBD2, SOX18, ZBTB26, NOCT, PPIC, ATXN1, FNDC11, CNFN, MIS18BP1, BCL2A1, BEND7, RIOK1, BCO1, ACBD6, CXADR, HM13, HIF1AN,
UBE2M, YRDC, PRKAR2B, NKAIN1

Low expression (496):
ZNF560, PAQR6, FAM90A1, AMDHD2, BRIX1, ADAT1, OVCA2, CHORDC1, BEND3, MAPK6, DGKA, MCM8, RASSF9, WDR55, CFAP44, GET4, EPM2AIP1, ANGPTL4, RAB13, C1GALT1, FBXO8, CBLIF, TEX261, HAUS1, NANP,
CHD7, LDLR, UFC1, ZFX, GSTM4, DPT, ST7, AIMP2, EVI2B, SFSWAP, DLEC1, GLI2, ZFAND2A, AAMP, POLE3, MIMS1, DNHD1, CDK5R1, CRYBA2, ZNF658, SHROOM1, MARK4, AAR2, FLT1, ZFHX3,
TEX46, SH3BP5, MBTD1, ZNF263, UTS2B, DDX60, IFT52, NFATC1, LPO, EPPIN, PIK3R4, LRAT, PCBP3, NHP2, KCNN3, WDR46, KLHL24, HOOK3, MS4A7, ENPP4, UQCRC1, TASP1, SPATA22, PI4K2B, PI15,
ARMH4, IL27RA, ESPL1, TXLNG, TKT, THNSL1, PWP1, LY6G6D, C20orf141, HDGF, MZT2A, MTSS1, RPAIN, ATP1B3, CDIN1, SBNO2, ZNF182, LDLRAP1, ETNK1, HES3, SAV1, IMPG2, IER3IP1, SERPINB1, VPS50,
NAPEPLD, BRCC3, STYXL1, REEP4, RAB21, ZC3H11D, DYRK1A, POLR2B, KIAA0040, UBE2V2, NUP93, ERLIN2, PRR5L, MIOX, METTL27, BNC2, CNIH1, MYOC, MTSS2, SLC33A2, FGF17, CHAF1A, L3MBTL4, CMTM8, SFPQ,
HSPB8, EIF6, WIPI2, RBBP6, RIT1, GPR183, MOK, ARRDC5, DMRT3, TOP1MT, HGH1, CD164, NBAS, UBLCP1, AP2A1, EZH1, MEPCE, TUBB1, TMEM8B, CHPT1, PLIN3, SMTN, ALDH1A2, HDC, FRRS1,
C4orf51, MLF1, LONP2, TCEA3, TMEM94, CELA1, TNFSF14, TXNRD3, GOLPH3L, ILF3, SLC25A5, SRPRB, SIGLEC8, CMPK2, SLC22A12, SLC7A6, ARHGDIB, PRPSAP2, ADAM11, UQCRC2, MORN3, APOOL, POC1B, FGFR1, RTL3,
RNF216, BLCAP, GTF2I, TNFRSF21, CIZ1, SAR1B, CD48, ISCU, CMA1, SLC35E1, S1PR2, METRN, UVSSA, PHLDB1, TMF1, NODAL, ZNF780B, CENPF, BCS1L, NFIL3, ALS2CL, AHCY, SLC35A3, FKBP9, CAAP1,
CHRNA3, CMTM5, ITIH5, GFAP, FIG4, FAM162A, NFATC2, METAP1D, GJC3, KRT5, CTNS, FZD8, PRSS33, FBXL13, RASSF8, PPHLN1, FBXO28, NRG4, TRIM68, RAN, PPM1D, SLC34A1, MOB3B, MTR, S100PBP,
DNAJC5G, MSS51, COPB2, TROAP, GLE1, RAD54B, SDC4, BRMS1L, GLO1, CTSS, GHITM, RSBN1L, PLD2, OR1L8, PAH, PKIA, CMKLR2, PTGDR2, MAB21L2, ABCA2, APOF, NTF4, GSTO1, HDAC11, GLB1L,
GPC5, PCYT1A, ALDH1L1, RPRD1A, SMIM3, LGALS3BP, PGD, ST6GALNAC2, TMEM106C, WNT1, TP53RK, SMG9, POLR3E, ZBTB39, BCL2L12, FIBP, PRDM14, PARN, MYLK4, ITGA5, PAPSS1, REPS1, MRPS15, PIK3IP1, NDUFS1,
CS, XRCC3, LRRC20, RALGPS2, SNAP91, RPL18A, AQP9, SLC9A8, CTXN2, MRPL32, TCF7L1, ENKUR, TRPM5, TRIM26, BMP6, ENTPD1, PPP3R2, APOE, SLC26A5, SERPINF1, CFAP161, ELAPOR2, CNTN2, EIF4ENIF1, BSG,
TMBIM1, SSC5D, HECTD4, RGR, MMEL1, BET1, BCAT1, ISYNA1, CNIH2, ASCC2, PRKAA1, TRAPPC5, ACSL6, CD79A, FADS1, PPM1N, ANAPC2, CSK, DHFR, S100B, KLF1, IL36B, CDS2, FASN, MSANTD3,
GPR22, PARVG, RPL35A, TOR4A, SFXN2, GNAT3, TEX2, AXIN1, PRNP, SLC25A22, AHSG, CYP2F1, EBF3, AVPI1, NDN, TSPAN7, IFT43, PRUNE2, MMACHC, INCA1, NOC2L, FASTKD1, TCHP, CBX5, PDGFRL,
TIMCC, KCND3, TEDDM1, KIAA2013, SLC4A9, BRDT, NTNG1, SLC6A15, MITD1, COPG2, UAP1, ELOVL6, RNASEH2A, BOK, LRCOL1, SERPINH1, SLC38A1, MAP6D1, ZBTB49, DISP2, ODAD1, KDM2B, RBM4, KRTAP13-2, IDUA,
FARS2, LAMTOR4, TM4SF20, SRP72, TNFSF13B, WDR35, LRBA, TMEM143, TMEM185B, HGS, YOD1, SAMHD1, SCP2, TIMP1, AIF1L, ZFP30, HSDL1, PDE6H, LRRC8C, TRIM9, ZMYM1, HSD17B2, SLC33A1, C19orf47, ATP2B3,
DDR2, RTRAF, TAS2R60, ACTR1A, M6PR, KBTBD3, PRRG4, TTN, PDE1C, KYAT1, UBE2L3, LINGO4, TIFA, PIAS2, ZNF383, MACROD2, HOXD9, ANKUB1, TIMP4, NANOS1, PDIK1L, NEIL1, PRDX6, TSR2, NOL3,
NHSL1, PAX2, GALNT15, ATP2A2, MTERF3, PARP12, BNIP2, AARSD1, KCNIP1, MEGF11, MEIOB, OR6N1, TARS2, MUM1, ECH1, CDHR4, TREX1, SARS1, COPA, EPHB1, CFAP263, VARS1, SYTL5, C5orf15, SLC26A3,
IL17RC, CACNA1C, TRIP11, CA14, TEKTL1, MPND, COQ7, POFUT2, EMC6, NFE2, PPP2R5B, DYNC1H1, TTPA, TIMM22, COL8A2, GNL3L, SEMA6D, CACHD1, FEZ1, DFFA, ADGRG1, CNTNAP2, DOCK6, AZIN1, MGP,
SLC36A4, CYP1B1, NEK9, WFDC9, RTL8C, CPSF1, NAALADL2, MSI1, ATM, USP50, PNP, CCDC85A, ACYP2, PTBP2, CPE, CAPRIN1, ZBTB12, SAT1, LRMDA, RIT2, WBP4

Gene list: Posterolateral visual area, layer 4
